Set: TG(22:0/20:3n6/22:5(4Z,7Z,10Z,13Z,16Z))
Species: Homo sapiens
Database: Harmonizome dataset HMDB Metabolites of Enzymes
Link: http://www.hmdb.ca/metabolites/HMDB46723
Set type: metabolite
Association: protein-metabolite associations by manual literature curation
Measurement: association by literature curation

Genes (34):
APOA1, APOA4, APOA5, APOB, APOC3, APOE, CD36, CEL, CES1, CETP, CPT1A, CPT1B, CPT2, DGAT1, DGAT2, LIPA, LIPC, LIPE, LIPF, LIPG, LPL, MGLL, MOGAT1, MOGAT2, MOGAT3,
MTTP, P4HB, PLB1, PNLIP, PNLIPRP1, PNLIPRP2, PNPLA3, PNPLA4, SLC27A1
